Phenotype: increased chromatin silencing at ectopic tethering site
Species: Schizosaccharomyces pombe
Database: PomBase single-locus phenotype annotations
Description: A transcription regulation phenotype observed in the vegetative growth phase of the life cycle in which chromatin silencing is increased at a site where silencing can be triggered by the ectopic tethering of a protein.
Identifier: FYPO:0007599
Synonyms: increased chromatin silencing at ectopic tethering site during vegetative growth
Parent terms: is a abnormal chromatin silencing

Genes whose perturbation gives this phenotype (3):
- upf1 (ATP-dependent RNA helicase Upf1): upf1delta (deletion, Chromatin immunoprecipitation experiment) PMID:41501458
- stc1 (CLRC complex-Argonaute linker protein Stc1): TetR-stc1-deltaZF1+2 (fusion_or_chimera, Not assayed or wild type, reporter gene assay) PMID:23613586; TetR-stc1-deltaZF2 (fusion_or_chimera, Not assayed or wild type, reporter gene assay) PMID:23613586; TetR-stc1 (fusion_or_chimera, Not assayed or wild type, reporter gene assay) PMID:23613586; 4 more
- pol1 (DNA-directed DNA polymerase alpha catalytic subunit POL1): pol1-deltaalpha2 (partial_amino_acid_deletion, Not assayed or wild type, reporter gene assay) PMID:39094570
